GO term: negative regulation of endocytic recycling
Species: Gallus gallus
Database: Gene Ontology annotations
Description: Any process that stops, prevents or reduces the frequency, rate or extent of endocytic recycling.
Identifier: GO:2001136
Parent terms: is a negative regulation of intracellular transport; is a regulation of endocytic recycling
Regulates: negatively regulates endocytic recycling
Aspect: biological process
Evidence codes: IBA biological aspect of ancestor

Genes annotated directly (1):
- ARHGAP8 (Rho GTPase activating protein 8): involved in, IBA
